Set: PMC2903563__F7
Species: Homo sapiens
Database: Harmonizome dataset PFOCR Pathway Figure Associations 2024
Description: Glucose metabolic pathway response (Pathway Figure Optical Character Recognition, )
Study: PMC2903563
Link: https://pfocr.wikipathways.org/figures/PMC2903563__F7.html
Set type: pathway
Association: protein-pathway associations extracted from figures in published literature
Measurement: association by literature curation

Genes (7):
- ENO2 (enolase 2)
- PGM1 (phosphoglucomutase 1)
- POC5 (POC5 centriolar protein)
- ENO1 (enolase 1)
- GAD1 (glutamate decarboxylase 1)
- PGK1 (phosphoglycerate kinase 1)
- GPD2 (glycerol-3-phosphate dehydrogenase 2)
